Curated Gene Ontology annotations of one organism
Evidence codes: ISS sequence or structural similarity

mitochondrial inner membrane (cellular component, GO:0005743)
- MT-CYB (Cytochrome b): located in, ISS

Organism: Lepus timidus
